# CBX7 (chromobox 7)

Organism: Homo sapiens
Source: TransmiR v3, literature

Repressed microRNAs (2):
- hsa-mir-9-1: feedback loop; PMID 26416703
- hsa-mir-9-2: feedback loop; PMID 26416703
